decreased circulating alkaline phosphatase level
Mus musculus, Mouse Genome Informatics, Mammalian Phenotype annotations of single-gene genotypes

reduced concentration in the blood of the enzyme which hydrolyzes orthophosphoric monoesters

Identifier: MP:0002966
Synonyms: decreased circulating ALP level; reduced circulating alkaline phosphatase level; reduced circulating ALP level
Parent terms: is a abnormal circulating alkaline phosphatase level; is a decreased circulating enzyme level

Genes whose perturbation gives this phenotype (124):
- Abca13 (ATP-binding cassette, sub-family A member 13): Abca13<tm1b(EUCOMM)Wtsi>/Abca13<tm1b(EUCOMM)Wtsi>
- Abcc2 (ATP-binding cassette, sub-family C member 2): Abcc2<tm1Dgen>/Abcc2<tm1Dgen> PMID:16421286
- Adipor1 (adiponectin receptor 1): Adipor1<tm1b(EUCOMM)Hmgu>/Adipor1<tm1b(EUCOMM)Hmgu>
- Aldh2 (aldehyde dehydrogenase 2, mitochondrial): Aldh2<tm1a(EUCOMM)Wtsi>/Aldh2<tm1a(EUCOMM)Wtsi>
- Alpl (alkaline phosphatase, liver/bone/kidney): Alpl<tm1Jlm>/Alpl<tm1Jlm> PMID:9056646; Alpl<Hpp>/Alpl<+> PMID:17539739; Alpl<Hpp>/Alpl<Hpp> PMID:17539739; 7 more
- Amfr (autocrine motility factor receptor): Amfr<tm1a(KOMP)Wtsi>/Amfr<tm1a(KOMP)Wtsi>
- Arpc1b (actin related protein 2/3 complex, subunit 1B): Arpc1b<tm1a(EUCOMM)Wtsi>/Arpc1b<tm1a(EUCOMM)Wtsi>
- Asphd1 (aspartate beta-hydroxylase domain containing 1): Asphd1<em1(IMPC)Ccpcz>/Asphd1<em1(IMPC)Ccpcz>
- Atp2a2 (ATPase, Ca++ transporting, cardiac muscle, slow twitch 2): Atp2a2<tm1b(EUCOMM)Hmgu>/Atp2a2<+>
- Atp5if1 (ATP synthase inhibitory factor subunit 1): Atp5if1<tm1a(EUCOMM)Wtsi>/Atp5if1<tm1a(EUCOMM)Wtsi>
- BAP028: BAP028/BAP028 PMID:22527485
- BAP029: BAP029/BAP029 PMID:22527485
- BAP030: BAP030/BAP030 PMID:22527485
- BAP031: BAP031/BAP031 PMID:22527485
- Blcap (bladder cancer associated protein): Blcap<em1(IMPC)J>/Blcap<em1(IMPC)J>
- Card11 (caspase recruitment domain family, member 11): Card11<em1(IMPC)Ccpcz>/Card11<em1(IMPC)Ccpcz>
- Cfap36 (cilia and flagella associated protein 36): Cfap36<tm1a(EUCOMM)Wtsi>/Cfap36<tm1a(EUCOMM)Wtsi>
- Cgref1 (cell growth regulator with EF hand domain 1): Cgref1<em1(IMPC)J>/Cgref1<em1(IMPC)J>
- Cidec (cell death-inducing DFFA-like effector c): Cidec<tm1b(EUCOMM)Wtsi>/Cidec<tm1b(EUCOMM)Wtsi>
- Cimip6 (ciliary microtubule inner protein 6): Cimip6<tm1b(KOMP)Wtsi>/Cimip6<tm1b(KOMP)Wtsi>
- Clptm1l (CLPTM1-like): Clptm1l<em1(IMPC)J>/Clptm1l<em1(IMPC)J>
- Cnmd (chondromodulin): Cnmd<tm1Ska>/Cnmd<tm1Ska> PMID:12509461
- Cnot4 (CCR4-NOT transcription complex, subunit 4): Cnot4<tm1b(EUCOMM)Wtsi>/Cnot4<+>
- Col1a1 (collagen, type I, alpha 1): Col1a1<Aga2>/Col1a1<+> PMID:18248096
- Csf1 (colony stimulating factor 1 (macrophage)): Csf1<Mhdabap25>/Csf1<Mhdabap25> PMID:22527485
- Csnk1g3 (casein kinase 1, gamma 3): Csnk1g3<tm1a(EUCOMM)Wtsi>/Csnk1g3<tm1a(EUCOMM)Wtsi>
- Cyp19a1 (cytochrome P450, family 19, subfamily a, polypeptide 1): Cyp19a1<tm1b(EUCOMM)Hmgu>/Cyp19a1<tm1b(EUCOMM)Hmgu>
- Dbnl (drebrin-like): Dbnl<tm1b(KOMP)Wtsi>/Dbnl<tm1b(KOMP)Wtsi>
- Dcaf5 (DDB1 and CUL4 associated factor 5): Dcaf5<em1(IMPC)Ccpcz>/Dcaf5<em1(IMPC)Ccpcz>
- Fbrs (fibrosin): Fbrs<em1(IMPC)J>/Fbrs<+>
- Fhip1b (FHF complex subunit HOOK interacting protein 1B): Fhip1b<em1(IMPC)Tcp>/Fhip1b<em1(IMPC)Tcp>
- Galnt3 (polypeptide N-acetylgalactosaminyltransferase 3): Galnt3<tm1Mjec>/Galnt3<tm1Mjec> PMID:19213845
- Gatm (glycine amidinotransferase (L-arginine:glycine amidinotransferase)): Gatm<tm1b(KOMP)Wtsi>/Gatm<tm1b(KOMP)Wtsi>
- Gena341: Gena341/Gena341 PMID:19505327
- Glrb (glycine receptor, beta subunit): Glrb<em1(IMPC)Tcp>/Glrb<+>
- Gprasp3 (G protein-coupled receptor associated sorting protein family member 3): Tmem241<tm1b(EUCOMM)Wtsi>/Tmem241<tm1b(EUCOMM)Wtsi>
- Grhl3 (grainyhead like transcription factor 3): Grhl3<tm1a(EUCOMM)Wtsi>/Grhl3<+>
- Gulo (gulonolactone (L-) oxidase): Gulo<sfx>/Gulo<sfx> PMID:11062347
- Gzf1 (GDNF-inducible zinc finger protein 1): Gzf1<em1(IMPC)Tcp>/Gzf1<+>; Gzf1<em1(IMPC)Tcp>/Gzf1<em1(IMPC)Tcp>
- Hectd1 (HECT domain E3 ubiquitin protein ligase 1): Hectd1<tm1b(EUCOMM)Hmgu>/Hectd1<+>
- Hr (Hr, lysine demethylase and nuclear receptor corepressor): Hr<em1(IMPC)H>/Hr<em1(IMPC)H>
- Iah1 (isoamyl acetate-hydrolyzing esterase 1 homolog): Iah1<tm1b(EUCOMM)Hmgu>/Iah1<tm1b(EUCOMM)Hmgu>
- Il2ra (interleukin 2 receptor, alpha chain): Il2ra<tm1b(EUCOMM)Wtsi>/Il2ra<tm1b(EUCOMM)Wtsi>
- Ing4 (inhibitor of growth family, member 4): Ing4<em1(IMPC)Tcp>/Ing4<em1(IMPC)Tcp>
- Irag1 (inositol 1,4,5-triphosphate receptor associated 1): Irag1<em1(IMPC)Ccpcz>/Irag1<em1(IMPC)Ccpcz>
- Itch (itchy, E3 ubiquitin protein ligase): Itch<tm1b(EUCOMM)Hmgu>/Itch<tm1b(EUCOMM)Hmgu>
- Kbtbd8 (kelch repeat and BTB (POZ) domain containing 8): Kbtbd8<em1(IMPC)Tcp>/Kbtbd8<em1(IMPC)Tcp>
- Kctd15 (potassium channel tetramerisation domain containing 15): Kctd15<tm1b(EUCOMM)Wtsi>/Kctd15<+>
- Klhdc10 (kelch domain containing 10): Klhdc10<em1(IMPC)J>/Klhdc10<em1(IMPC)J>
- Lbr (lamin B receptor): Lbr<em1(IMPC)Tcp>/Lbr<em1(IMPC)Tcp>
- Ldha (lactate dehydrogenase A): Ldha<tm1a(EUCOMM)Wtsi>/Ldha<+>
- Lhx1 (LIM homeobox protein 1): Lhx1<tm1a(EUCOMM)Wtsi>/Lhx1<+>
- Limd1 (LIM domains containing 1): Limd1<em1(IMPC)H>/Limd1<em1(IMPC)H>
- Lmnb1 (lamin B1): Lmnb1<tm1a(EUCOMM)Wtsi>/Lmnb1<+>
- Lrig1 (leucine-rich repeats and immunoglobulin-like domains 1): Lrig1<tm1a(EUCOMM)Wtsi>/Lrig1<tm1a(EUCOMM)Wtsi> PMID:24652767
- Lrig3 (leucine-rich repeats and immunoglobulin-like domains 3): Lrig3<em1(IMPC)Ccpcz>/Lrig3<em1(IMPC)Ccpcz>
- Lrrk1 (leucine-rich repeat kinase 1): Lrrk1<tm1.1Smo>/Lrrk1<tm1.1Smo> PMID:23526378; Lrrk1<tm1b(KOMP)Wtsi>/Lrrk1<tm1b(KOMP)Wtsi>
- Ltn1 (listerin E3 ubiquitin protein ligase 1): Ltn1<tm1b(EUCOMM)Hmgu>/Ltn1<tm1b(EUCOMM)Hmgu>
- Man2a1 (mannosidase 2, alpha 1): Man2a1<em1(IMPC)Hmgu>/Man2a1<em1(IMPC)Hmgu>
- Mhdabap21: Mhdabap21/Mhdabap21 PMID:22527485
- Mhdabap22: Mhdabap22/Mhdabap22 PMID:22527485
- Mims2 (mitochondrial inner membrane scaffold 2): Fam210b<tm1b(KOMP)Mbp>/Fam210b<tm1b(KOMP)Mbp>
- Myl2 (myosin, light polypeptide 2, regulatory, cardiac, slow): Myl2<tm1b(EUCOMM)Hmgu>/Myl2<+>
- Ndufb9 (NADH:ubiquinone oxidoreductase subunit B9): Ndufb9<tm1b(EUCOMM)Hmgu>/Ndufb9<+>
- Ngfr (nerve growth factor receptor (TNFR superfamily, member 16)): Ngfr<tm1a(EUCOMM)Wtsi>/Ngfr<+>
- Npr2 (natriuretic peptide receptor 2): Npr2<em1(IMPC)H>/Npr2<em1(IMPC)H>
- Nrxn1 (neurexin I): Nrxn1<tm1b(KOMP)Wtsi>/Nrxn1<tm1b(KOMP)Wtsi>
- Nufip2 (nuclear FMR1 interacting protein 2): Nufip2<em1(IMPC)J>/Nufip2<+>
- Oat (ornithine aminotransferase): Oat<rhg>/Oat<rhg>
- Pgc (progastricsin (pepsinogen C)): Pgc<em1Hcz>/Pgc<em1Hcz> PMID:37291517
- Phex (phosphate regulating endopeptidase homolog, X-linked): Phex<Mhdabap024>/Phex<Mhdabap024> PMID:22527485
- Phf14 (PHD finger protein 14): Phf14<em1(IMPC)Hmgu>/Phf14<+>
- Phykpl (5-phosphohydroxy-L-lysine phospholyase): Phykpl<tm1a(EUCOMM)Wtsi>/Phykpl<tm1a(EUCOMM)Wtsi>
- Pkd1 (polycystin 1, transient receptor potential channel interacting): Pkd1<tm1b(EUCOMM)Hmgu>/Pkd1<+>
- Polr3d (polymerase (RNA) III (DNA directed) polypeptide D): Polr3d<em1(IMPC)Tcp>/Polr3d<+>
- Ppp1r17 (protein phosphatase 1, regulatory subunit 17): Ppp1r17<em1(IMPC)H>/Ppp1r17<em1(IMPC)H>
- Prkaa2 (protein kinase, AMP-activated, alpha 2 catalytic subunit): Prkaa2<tm1b(EUCOMM)Hmgu>/Prkaa2<tm1b(EUCOMM)Hmgu>
- Prkra (protein kinase, interferon inducible double stranded RNA dependent activator): Prkra<em1(IMPC)H>/Prkra<em1(IMPC)H>
- Prrt2 (proline-rich transmembrane protein 2): Prrt2<tm1b(KOMP)Wtsi>/Prrt2<tm1b(KOMP)Wtsi>
- Psmc2 (proteasome (prosome, macropain) 26S subunit, ATPase 2): Psmc2<tm1b(EUCOMM)Hmgu>/Psmc2<+>
- Pwwp3a (PWWP domain containing 3A, DNA repair factor): Pwwp3a<em1(IMPC)Tcp>/Pwwp3a<em1(IMPC)Tcp>
- Rbfox3 (RNA binding protein, fox-1 homolog (C. elegans) 3): Rbfox3<tm1a(EUCOMM)Hmgu>/Rbfox3<tm1a(EUCOMM)Hmgu>
- Rgl3 (ral guanine nucleotide dissociation stimulator-like 3): Rgl3<em1(IMPC)H>/Rgl3<em1(IMPC)H>
- Rgsc1196: Rgsc1196/Rgsc1196<+>
- Rgsc1566: Rgsc1566/Rgsc1566<+>
- Rgsc1688: Rgsc1688/Rgsc1688<+>
- Rgsc263: Rgsc263/Rgsc263<+>
- Rgsc484: Rgsc484/Rgsc484<+>
- Rgsc833: Rgsc833/Rgsc833<+>
- Rgsc846: Rgsc846/Rgsc846<+>
- Rhd (Rh blood group, D antigen): Rhd<tm1a(EUCOMM)Wtsi>/Rhd<tm1a(EUCOMM)Wtsi>
- Rnf10 (ring finger protein 10): Rnf10<tm1b(KOMP)Wtsi>/Rnf10<tm1b(KOMP)Wtsi>
- Rrm2b (ribonucleotide reductase M2 B (TP53 inducible)): Rrm2b<Gt(OST85254)Lex>/Rrm2b<Gt(OST85254)Lex> PMID:15723268
- Rybp (RING1 and YY1 binding protein): Rybp<em1(IMPC)Bay>/Rybp<+>
- Sbf1 (SET binding factor 1): Sbf1<em1(IMPC)Mbp>/Sbf1<em1(IMPC)Mbp>
- Scn4a (sodium channel, voltage-gated, type IV, alpha): Scn4a<tm2b(KOMP)Wtsi>/Scn4a<+>
- Sec24a (SEC24 homolog A, COPII coat complex component): Sec24a<tm1a(KOMP)Wtsi>/Sec24a<tm1a(KOMP)Wtsi>
- Selenbp1 (selenium binding protein 1): Selenbp1<tm1b(KOMP)Wtsi>/Selenbp1<tm1b(KOMP)Wtsi>
- Serping1 (serine (or cysteine) peptidase inhibitor, clade G, member 1): Serping1<em1(IMPC)Mbp>/Serping1<em1(IMPC)Mbp>
- Setd1a (SET domain containing 1A): Setd1a<tm1a(EUCOMM)Wtsi>/Setd1a<+>
- Slc38a10 (solute carrier family 38, member 10): Slc38a10<tm1a(EUCOMM)Wtsi>/Slc38a10<tm1a(EUCOMM)Wtsi>; Slc38a10<tm2a(EUCOMM)Wtsi>/Slc38a10<tm2a(EUCOMM)Wtsi>
- Slc60a2b (solute carrier family 60 member 2B): Mfsd4b4<em1(IMPC)J>/Mfsd4b4<em1(IMPC)J>
- Smad3 (SMAD family member 3): Smad3<em1(IMPC)H>/Smad3<+>
- Snx8 (sorting nexin 8): Snx8<tm2a(EUCOMM)Hmgu>/Snx8<tm2a(EUCOMM)Hmgu>
- Spred1 (sprouty protein with EVH-1 domain 1, related sequence): Spred1<em1(IMPC)Ccpcz>/Spred1<em1(IMPC)Ccpcz>
- Sst (somatostatin): Sst<tm1b(KOMP)Wtsi>/Sst<tm1b(KOMP)Wtsi>
- Stat1 (signal transducer and activator of transcription 1): Stat1<tm2b(EUCOMM)Wtsi>/Stat1<tm2b(EUCOMM)Wtsi>
- Supt7l (SPT7-like, STAGA complex gamma subunit): Supt7l<tm1a(EUCOMM)Wtsi>/Supt7l<+>
- Tbc1d10a (TBC1 domain family, member 10a): Tbc1d10a<tm2a(EUCOMM)Wtsi>/Tbc1d10a<tm2a(EUCOMM)Wtsi> PMID:24652767
- Teddm1a (transmembrane epididymal protein 1A): Teddm1a<em1(IMPC)Tcp>/Teddm1a<em1(IMPC)Tcp>
- Tfeb (transcription factor EB): Tfeb<tm1a(EUCOMM)Wtsi>/Tfeb<+>
- Tm6sf2 (transmembrane 6 superfamily member 2): Tm6sf2<tm1b(KOMP)Wtsi>/Tm6sf2<tm1b(KOMP)Wtsi>
- Tmem116 (transmembrane protein 116): Tmem116<tm1b(EUCOMM)Hmgu>/Tmem116<tm1b(EUCOMM)Hmgu>
- Tnxb (tenascin XB): Tnxb<tm1b(EUCOMM)Hmgu>/Tnxb<tm1b(EUCOMM)Hmgu>
- Tuft1 (tuftelin 1): Tuft1<tm1a(KOMP)Wtsi>/Tuft1<tm1a(KOMP)Wtsi>
- Twf1 (twinfilin actin binding protein 1): Twf1<tm1a(EUCOMM)Wtsi>/Twf1<tm1a(EUCOMM)Wtsi>
- Txnip (thioredoxin interacting protein): Txnip<tm1b(EUCOMM)Hmgu>/Txnip<tm1b(EUCOMM)Hmgu>
- Tyw1 (tRNA-yW synthesizing protein 1 homolog (S. cerevisiae)): Tyw1<tm1b(KOMP)Wtsi>/Tyw1<tm1b(KOMP)Wtsi>
- Ubp1 (upstream binding protein 1): Ubp1<tm1b(KOMP)Mbp>/Ubp1<+>
- Usp1 (ubiquitin specific peptidase 1): Usp1<tm1d(KOMP)Wtsi>/Usp1<tm1d(KOMP)Wtsi> PMID:21925315
- Vps13b (vacuolar protein sorting 13B): Vps13b<em1(IMPC)Tcp>/Vps13b<em1(IMPC)Tcp>
- Wbp1l (WW domain binding protein 1 like): Wbp1l<tm2b(EUCOMM)Hmgu>/Wbp1l<tm2b(EUCOMM)Hmgu>
- Wwox (WW domain-containing oxidoreductase): Wwox<tm1Ria>/Wwox<tm1Ria> PMID:18487609
- Xylb (xylulokinase homolog (H. influenzae)): Xylb<tm1a(EUCOMM)Hmgu>/Xylb<tm1a(EUCOMM)Hmgu>
